# RP11-566K11.4

Organism: Homo sapiens
Source: miEAA, NPInter mature

microRNAs (1):
- hsa-miR-106a-3p
